Organism: Candida tropicalis MYA-3404
Source: Gene Ontology annotations
Aspect: cellular component
Evidence codes: IEA electronic annotation

Genes annotated directly: located in, IEA (11):
- BUD2 (Bud2p)
- GIN4 (protein kinase)
- CDC10 (septin)
- SEC15 (Rab GTPase-binding exocyst subunit)
- BNI1 (formin)
- SEC4 (Rab family GTPase)
- SPA2 (Spa2p)
- RSR1 (Ras family GTPase)
- CDC3 (septin)
- CDC12 (septin)
- SEC3 (GTP-Rho binding exocyst subunit)

GO term: incipient cellular bud site
The portion of the budding yeast plasma membrane where a daughter cell will emerge. The yeast marks this spot with bud-site selection proteins before bud emergence occurs. Actin is polarized to this spot just prior to and during bud emergence.
Identifier: GO:0000131
Parent terms: is a site of polarized growth
